core mediator complex
Caenorhabditis elegans, Gene Ontology annotations

A protein complex that interacts with the carboxy-terminal domain of the largest subunit of RNA polymerase II and plays an active role in transducing the signal from a transcription factor to the transcriptional machinery. The core mediator complex has a stimulatory effect on basal transcription, and contains most of the same subdomains as the larger form of mediator complex -- a head domain comprising proteins known in Saccharomyces as Srb2, -4, and -5, Med6, -8, and -11, and Rox3 proteins; a middle domain comprising Med1, -4, and -7, Nut1 and -2, Cse2, Rgr1, Soh1, and Srb7 proteins; and a tail consisting of Gal11p, Med2p, Pgd1p, and Sin4p -- but lacks the regulatory subcomplex comprising Ssn2, -3, and -8, and Srb8 proteins. Metazoan core mediator complexes have similar modular structures and include homologs of yeast Srb and Med proteins.

Identifier: GO:0070847
Synonyms: C mediator complex; S mediator complex
Parent terms: is a RNA polymerase II transcription regulator complex
Aspect: cellular component
Evidence codes: IBA biological aspect of ancestor

Genes annotated directly: part of, IBA (10):
let-49, mdt-17, mdt-18, mdt-20, mdt-31, mdt-4, mdt-6, mdt-8, rgr-1, sna-1
